Organism: Homo sapiens
Source: Enrichr library BioPlex 2017
Set type: proteins that physically interact with the named protein or belong to its complex
Resource: http://bioplex.hms.harvard.edu/

Genes (11):
- CETN1 (centrin 1)
- IDI2 (isopentenyl-diphosphate delta isomerase 2)
- LHX4 (LIM homeobox 4)
- LHX6 (LIM homeobox 6)
- LHX9 (LIM homeobox 9)
- LMO2 (LIM domain only 2)
- LMX1B (LIM homeobox transcription factor 1 beta)
- PICK1 (protein interacting with PRKCA 1)
- SSBP2 (single stranded DNA binding protein 2)
- SSBP3 (single stranded DNA binding protein 3)
- SSBP4 (single stranded DNA binding protein 4)

Gene list: LDB1
